Relations of Homo sapiens ARL5B in curated interaction databases, through Pathway Commons

ARL5B interacts with ABCB6 (BioGRID) [PMID 33961781]; ACACA (BioGRID) [PMID 35844135]; AKAP14 (IntAct/BioGRID) [PMID 26186194, 28514442]; ARF5 (BioGRID) [PMID 33961781]; ARL5A (BioGRID) [PMID 33961781]; ATP1A3 (BioGRID) [PMID 33961781]; BLK (BioGRID) [PMID 33961781]; C1QBP (BioGRID) [PMID 35844135]; CCT8 (BioGRID) [PMID 35844135]; CD164L2 (IntAct/BioGRID) [PMID 26186194, 28514442]; CENPO (IntAct/BioGRID) [PMID 26186194, 28514442]; EDNRA (IntAct/BioGRID) [PMID 26186194, 28514442, 33961781]; FFAR1 (BioGRID) [PMID 33961781]; FNDC11 (IntAct/BioGRID) [PMID 32296183]; GAPVD1 (BioGRID) [PMID 35844135]; GNAT1 (IntAct/BioGRID) [PMID 28514442]; GOLGA5 (BioGRID) [PMID 35844135]; GORASP2 (BioGRID) [PMID 35844135]; GRPR (IntAct/BioGRID) [PMID 28514442]; HLA-DMB (BioGRID) [PMID 33961781]; IL4R (IntAct/BioGRID) [PMID 28514442]; ITGB1 (BioGRID) [PMID 35844135]; KLRB1 (BioGRID) [PMID 33961781]; KRT1 (BioGRID) [PMID 35844135]; KRT14 (BioGRID) [PMID 35844135].
ARL5B interacts with KRT9 (BioGRID) [PMID 35844135]; LBR (BioGRID) [PMID 35844135]; LEMD3 (BioGRID) [PMID 35844135]; LPAR6 (IntAct/BioGRID) [PMID 26186194, 28514442]; MAVS (BioGRID) [PMID 35844135]; MCCC1 (BioGRID) [PMID 35844135]; NPRL2 (BioGRID) [PMID 33961781]; NPRL3 (BioGRID) [PMID 33961781]; PCCA (BioGRID) [PMID 35844135]; PDCD1 (IntAct/BioGRID) [PMID 28514442]; PI4KB (BioGRID) [PMID 35844135]; PTGIR (IntAct/BioGRID) [PMID 28514442]; RAD21 (BioGRID) [PMID 33961781]; RRM1 (IntAct/BioGRID) [PMID 28514442, 33961781]; SCAMP1 (BioGRID) [PMID 35844135]; SGK1 (IntAct/BioGRID) [PMID 26186194, 28514442]; SLC20A1 (IntAct/BioGRID) [PMID 28514442]; SLC5A5 (IntAct/BioGRID) [PMID 28514442]; SMAD4 (BIND/HPRD) [PMID 15761153]; SPAG9 (BioGRID) [PMID 33961781]; SRPRB (IntAct/BioGRID) [PMID 26186194, 28514442, 33961781]; SYP (IntAct/BioGRID) [PMID 28514442]; TIMMDC1 (IntAct/BioGRID) [PMID 26186194, 28514442]; TMPO (BioGRID) [PMID 35844135]; TNFRSF9 (BioGRID) [PMID 33961781].
ARL5B interacts with TUBB8 (BioGRID) [PMID 33961781]; UPK2 (BioGRID) [PMID 33961781]; VPS13B (BioGRID) [PMID 33961781]; VPS13C (BioGRID) [PMID 33961781]; VPS36 (BioGRID) [PMID 33961781].